microRNA set: positive regulation of calcium ion transmembrane transport (GO:1904427)
Species: Mus musculus
Database: miEAA, GO Annotations indirect mature

microRNAs (8):
mmu-miR-26a-5p, mmu-miR-377-3p, mmu-miR-362-5p, mmu-miR-133a-3p, mmu-miR-1942, mmu-miR-342-3p, mmu-miR-758-3p, mmu-miR-7b-5p
